GO term: G protein-coupled serotonin receptor signaling pathway
Species: Gallus gallus
Database: Gene Ontology annotations
Description: The series of molecular signals generated as a consequence of a G protein-coupled serotonin receptor binding to one of its physiological ligands.
Identifier: GO:0098664
Synonyms: G-protein coupled serotonin receptor signaling pathway
Parent terms: is a G protein-coupled receptor signaling pathway
Child terms with annotated genes: adenylate cyclase-inhibiting serotonin receptor signaling pathway (7)
Aspect: biological process
Evidence codes: IEA electronic annotation

Genes annotated directly: involved in, IEA (9):
- HTR7 (5-hydroxytryptamine (serotonin) receptor 7, adenylate cyclase-coupled)
- HTR1A (5-hydroxytryptamine receptor 1A)
- HTR1B (5-hydroxytryptamine receptor 1B)
- HTR2C (5-hydroxytryptamine receptor 2C)
- HTR7L (5-hydroxytryptamine receptor 7 like)
- HTR6 (5-hydroxytryptamine receptor 6)
- HTR2B (5-hydroxytryptamine receptor 2B)
- DRD4 (dopamine receptor D4)
- HTR2A (5-hydroxytryptamine receptor 2A)

Further genes annotated to more specific terms (7):
- GNAI1 (G protein subunit alpha i1)
- HTR1D (5-hydroxytryptamine receptor 1D)
- HTR1E (5-hydroxytryptamine receptor 1E)
- HTR1F (5-hydroxytryptamine receptor 1F)
- HTR4 (5-hydroxytryptamine receptor 4)
- HTR5A (5-hydroxytryptamine receptor 5A)
- LOC422929 (histamine H2 receptor-like)
